Dendrite cytoplasm
Homo sapiens, Enrichr library Jensen COMPARTMENTS

Set type: proteins located in a subcellular compartment
Resource: http://compartments.jensenlab.org/

Genes (17):
KLHL17, LRRK2, GRIK3, DLG4, MAP2K4, HPCA, CDKL5, GRIK2, CANX, WLS, KCNAB1, GABARAPL1, UHMK1, MAPK1, ADA, OPRM1, SOD1
